# essential hypertension(DOID:10825)

Organism: Caenorhabditis elegans
Source: WormEnrichr library Human Diseases from WormBase 2018
Set type: genes linked to a human disease

Genes (11):
add-1, add-2, cyp-25A1, cyp-25A2, cyp-25A3, cyp-25A4, cyp-25A6, gpb-1, nkb-1, nkb-3, rgs-7
